Organism: Sus scrofa
Source: Gene Ontology annotations
Aspect: biological process
Evidence codes: IBA biological aspect of ancestor; IEA electronic annotation

Genes annotated directly (1):
- PLAT (plasminogen activator, tissue type): involved in, IBA

Genes annotated directly: involved in, IEA (4):
DDR1, CCN3, AAMP, ITGB3

Further genes annotated to more specific terms (1):
PDGFRB

GO term: smooth muscle cell migration
The orderly movement of a smooth muscle cell from one site to another, often during the development of a multicellular organism.
Identifier: GO:0014909
Parent terms: is a muscle cell migration
Child terms with annotated genes: smooth muscle cell chemotaxis (1)
